Organism: Homo sapiens
Source: Harmonizome dataset DisGeNET Gene-Disease Associations
Set type: disease
Association: gene-disease associations curated from genetic association studies
Measurement: genetic association by data aggregation from genome-wide association and other genetic association studies

Genes (144):
POLDIP2, F2, BACH1, LEP, CREB1, SACS, HAMP, XPO1, HLA-G, AFP, APOE, DNASE1, ZNF471, KL, THOC5, PSMB6, ERFE, TBP, SELP, UGT1A8, SERPINB6, SPRR2A, ANXA5, ITGA2B, SEC23B,
HBS1L, B2M, ATRX, HLA-DPB1, BCL11A, RANGAP1, CAP1, G6PD, AICDA, SPN, PGF, LOC101060233, IFNL3, HBD, UGT1A4, APEX1, SHBG, ELANE, ENTPD1, SEA, FXN, HACD1, SORBS1, HBA1, SLCO6A1,
HBG1, UGT1A1, HFE, FUT1, OPN1MW2, OPN1LW, TFR2, HBB, CUL9, YY1, CD37, RPS19, VEGFA, ATOH8, CHIT1, AHSP, ALB, GDF15, FBN2, LNPEP, SFMBT2, GPT, ZHX2, HBZ, HBA2,
DPP4, UGT1A6, LCN2, STK3, KIDINS220, CA2, PGD, UGT1A10, HBE1, CAT, TFRC, F5, MAPK14, MAS1, HPGDS, AIMP2, CRK, KLF10, HMGB1, FUT4, KLF1, SCD, OR13J1, UBL4A, MYB,
CCL18, PSMA5, SAMD14, RNF19A, UGT1A7, IGF2, FCAR, MAPK1, AHSA1, EPO, GSTK1, TNFSF11, CD177, HBG2, LARP1B, PRDX2, OPN1MW, SLCO2A1, PRDX1, COX8A, DLL1, PMCH, PON1, TNFRSF11B, GRAP2,
CD19, AP5Z1, SOX6, GSTM2, CD34, NOG, SCLT1, GATA1, RNGTT, CYP3A4, GSTM1, SLC25A20, BRD4, CPB2, FN1, ABCC6, BRIP1, CSF3, PRKCSH

Gene set: Beta^+^ Thalassemia
Link: https://www.disgenet.org/browser/0/1/0/C3841475
